microRNA set: GO0007420 brain development
Species: Mus musculus
Database: miEAA, miRWalk GO mature

microRNAs (43):
mmu-miR-9-5p, mmu-miR-134-5p, mmu-miR-449a-5p, mmu-miR-223-3p, mmu-miR-150-5p, mmu-miR-103-3p, mmu-mir-132, mmu-miR-200b-3p, mmu-miR-184-3p, mmu-miR-24-3p, mmu-miR-146a-5p, mmu-miR-140-5p, mmu-miR-30e-5p, mmu-miR-34b-5p, mmu-miR-219a-5p, mmu-miR-324-3p, mmu-miR-149-5p, mmu-miR-1a-3p, mmu-miR-503-5p, mmu-miR-137-3p, mmu-miR-128-3p, mmu-miR-17-5p, mmu-miR-124-3p, mmu-let-7b-5p, mmu-miR-26a-5p,
mmu-miR-136-5p, mmu-miR-362-5p, mmu-miR-93-5p, mmu-miR-425-5p, mmu-miR-27b-3p, mmu-miR-297a-5p, mmu-miR-301b-3p, mmu-miR-20a-5p, mmu-miR-106b-5p, mmu-miR-181a-5p, mmu-miR-340-5p, mmu-miR-132-3p, mmu-miR-541-5p, mmu-miR-190a-5p, mmu-miR-15a-5p, mmu-miR-7b-5p, mmu-miR-758-3p, mmu-miR-133a-3p
